# negative regulation of inclusion body assembly

Organism: Sus scrofa
Source: Gene Ontology annotations
Aspect: biological process
Evidence codes: IEA electronic annotation

Any process that decreases the rate, frequency, or extent of inclusion body assembly. Inclusion body assembly is the aggregation, arrangement and bonding together of a set of components to form an inclusion body.

Genes annotated directly: involved in, IEA (4):
- DNAJA4 (DnaJ heat shock protein family (Hsp40) member A4)
- DNAJB8 (DnaJ heat shock protein family (Hsp40) member B8)
- SACS (sacsin molecular chaperone)
- DNAJB1 (DnaJ heat shock protein family (Hsp40) member B1)

Identifier: GO:0090084
Parent terms: is a negative regulation of cellular component organization; is a regulation of inclusion body assembly
Regulates: negatively regulates inclusion body assembly
